Organism: Homo sapiens
Source: miEAA, miRPathDB Reactome mature

microRNAs (30):
hsa-miR-1276, hsa-miR-1293, hsa-miR-138-5p, hsa-miR-146a-3p, hsa-miR-193b-3p, hsa-miR-216b-5p, hsa-miR-296-3p, hsa-miR-31-5p, hsa-miR-34a-5p, hsa-miR-363-5p, hsa-miR-3935, hsa-miR-3940-5p, hsa-miR-4483, hsa-miR-4507, hsa-miR-4758-5p, hsa-miR-4766-5p, hsa-miR-5004-3p, hsa-miR-5693, hsa-miR-629-5p, hsa-miR-652-3p, hsa-miR-6745, hsa-miR-6748-5p, hsa-miR-6756-5p, hsa-miR-6766-5p, hsa-miR-6802-5p,
hsa-miR-6822-3p, hsa-miR-6839-3p, hsa-miR-760, hsa-miR-8057, hsa-miR-98-5p

microRNA set: Nucleosome assembly
